MP_DELAYED_SOMITE_FORMATION
Mus musculus, MSigDB 2026.2.Mm, Mammalian Phenotype Ontology

late onset of the induction and/or differentiation of the somites

Exact source: MP:0003794

Members (16):
- Bcas3 (BCAS3 microtubule associated cell migration factor)
- Cyfip1 (cytoplasmic FMR1 interacting protein 1)
- Dll3 (delta like canonical Notch ligand 3)
- Foxf1 (forkhead box F1)
- Gm42742
- Hacd2 (3-hydroxyacyl-CoA dehydratase 2)
- Itgb1 (integrin beta 1 (fibronectin receptor beta))
- Kdm6a (lysine (K)-specific demethylase 6A)
- Lmo2 (LIM domain only 2)
- Mesp2 (mesoderm posterior 2)
- Myf5 (myogenic factor 5)
- Notch1 (notch 1)
- Sumo2 (small ubiquitin-like modifier 2)
- Tacc3 (transforming, acidic coiled-coil containing protein 3)
- Tmed2 (transmembrane p24 trafficking protein 2)
- Tmem70 (transmembrane protein 70)
